GO term: glutaryl-CoA dehydrogenase activity
Species: Dictyostelium discoideum
Database: Gene Ontology annotations
Description: Catalysis of the reaction: glutaryl-CoA + 2 H+ + oxidized [electron-transfer flavoprotein] = (2E)-butenoyl-CoA + CO2 + reduced [electron-transfer flavoprotein].
Identifier: GO:0004361
Parent terms: is a acyl-CoA dehydrogenase activity
Aspect: molecular function
Evidence codes: IBA biological aspect of ancestor; IEA electronic annotation

Genes annotated directly (1):
- gcdh (glutaryl-CoA dehydrogenase): enables, IEA; IBA
